RCN1 (Saccharomyces cerevisiae): relations recorded in curated interaction databases

RCN1 interacts with CNA1 (IntAct/BioGRID) [PMID 19285944, 20489023]; COG7 (IntAct/BioGRID) [PMID 16554755]; SSA1 (IntAct) [PMID 19536198].